Organism: Caenorhabditis elegans
Source: WormBase phenotype annotations

Genes whose perturbation gives this phenotype (10):
- top-3A (DNA topoisomerase 3): (RNAi) WBPaper00013454
- gid-7 (CTLH domain-containing protein;WD_REPEATS_REGION domain-containing protein): (RNAi) WBPaper00024874
- polh-1 (DNA polymerase eta): (RNAi) WBPaper00027172
- dnj-25 (J domain-containing protein): (RNAi) WBPaper00033449
- chk-1 (Serine/threonine-protein kinase chk-1): (RNAi) WBPaper00024874
- mrg-1 (Mortality factor related protein 1): (RNAi) WBPaper00040569
- rfs-1 (RAD51-like protein 1): (allele) WBPaper00031859
- com-1 (DNA endonuclease activator Ctp1 C-terminal domain-containing protein): (allele) WBPaper00042018
- polk-1 (DNA polymerase kappa): (RNAi) WBPaper00027172
- srxa-6 (Serpentine Receptor, class T): (RNAi) WBPaper00033449

Further genes annotated to more specific terms (1):
- dog-1 (Helicase ATP-binding domain-containing protein)

Phenotype: chromosome instability
Variations in the frequencies of translocations, inversions, deletions, or gene amplifications and variations in chromosome fusion events and or chromosomal loss compared to control.
Identifier: WBPhenotype:0000000
Parent terms: is a cell homeostasis metabolism variant
Child terms with annotated genes: G tract instability (1)
